Organism: Danio rerio
Source: FishEnrichr library GO Biological Process GeneRIF Predicted zscore
Set type: genes predicted for the term from their co-expression with genes already linked to it

Genes (52):
paics, sec31a, rpl36, rpl22l1, rpl3, hars, inppl1a, cdon, trpm7, ybx1, nme2b.1, col4a5, lamb1a, gdf6a, ak2, ephb4b, mthfd1b, rab11a, fzd2, gli2a, myb, col4a6, utp4, eif2a, dtnba,
slc11a2, krt8, akt2, glrx3, rpl22, eif3ha, gpx4b, pes1, cad, heatr1, myo1b, iars1, smyd1b, myh10, ajuba, col18a1a, tars1, plod1a, rps19, sdc2, vdac2, gspt1l, gpc4, cct2, rpl5a,
dusp6, naca

Set: tRNA transcription (GO:0009304)
